tubulin N-acetyltransferase activity
Macaca mulatta, Gene Ontology annotations

Catalysis of the reaction: acetyl-CoA + (alpha-tubulin) L-lysine = CoA + (alpha-tubulin) N6-acetyl-L-lysine. In most organisms it acetylates L-lysine at position 40 of alpha- tubulin.

Identifier: GO:0019799
Parent terms: is a protein-lysine-acetyltransferase activity
Aspect: molecular function
Evidence codes: IBA biological aspect of ancestor; IEA electronic annotation; ISS sequence or structural similarity

Genes annotated directly (1):
- ATAT1 (alpha tubulin acetyltransferase 1): enables, IEA; IBA; ISS
